Organism: Saccharomyces cerevisiae S288C
Source: Gene Ontology annotations
Aspect: biological process
Evidence codes: IBA biological aspect of ancestor

Genes annotated directly (1):
- MSH5 (MutS family protein MSH5): involved in, IBA

GO term: chiasma assembly
The cell cycle process in which a connection between chromatids assembles, indicating where an exchange of homologous segments has taken place by the crossing-over of non-sister chromatids.
Identifier: GO:0051026
Parent terms: is a cellular component assembly; is a meiotic cell cycle process; part of homologous chromosome pairing at meiosis; part of reciprocal meiotic recombination
